Factor: EWSR1 (EWS RNA binding protein 1)
Species: Homo sapiens
Database: GTRD 20.06
Method: at least one ChIP-seq meta-cluster of the factor in the promoter, -1000 to +100 bp from the transcription start site

Bound genes (1172):
AC011815.2, TNRC6C, KMT2D, ENSG00000235147, MCRIP2, ITFG2, MARVELD3, LRRC41, C9orf43, KNL1, MT-CO1, BOLA1, FBXW2, UTP3, MORC3, NAPA, TACO1, CYC1, ENSG00000276784, ENSG00000257953, ENSG00000248925, PRPF18, LIMS1-AS1, TRIP4, TMEM260,
NOLC1, MIRLET7A1, ZFYVE16, THUMPD3-AS1, CFDP1, PSEN1, DDX19A, KAT7, CYB561A3, PSMC4, GIN1, ENSG00000259467, ENSG00000250645, SNRNP27, PARP2, WEE2-AS1, APOH, RBL1, RNU1-19P, ENSG00000196605, USP2, CCDC59, DHRS13, AL161937.1, HDHD2,
STT3A, SMAD3, AC015911.3, FO704657.1, RMDN3, DMAP1, RPS3, MALAT1, ENSG00000251011, MSANTD2-AS1, CRABP1, MEPCE, KLHDC2, DNAI3, ENSG00000261717, NAA35, MIRLET7F1, TLE6, SETD6, SLC25A21, PPP1R10, ENSG00000230832, OSTM1, MAZ, MTF2,
SUPT20H, ENSG00000273129, MYBPC1, SMG7, SELENOH, LINC01812, IFTAP, LOC124904151, SLC35H1, P4HB, POLDIP3, AL117190.2, ENSG00000251301, ZNF532, HSPE1, PWWP3A, BPHL, AC009509.2, GRP, ASPH, UBB, AC097381.2, TAF3, AC135371.1, MIATNB,
PPT2-EGFL8, RN7SKP175, MRPS15, AC068205.2, EEF1G, AC096992.2, ZBTB11, GBA1LP, LINC02716, PLPP6, EEF1AKMT3, TENM2, ZNF668, TUFM, N4BP2L2, MEX3C, TTI2, DDX41, DIP2C, Y_RNA, CALM1, AC062015.1, EFCAB6, ANKRD13C, ADAM28,
AP002439.1, FFAR3, ENSG00000235695, UBE2Z, ENSG00000224260, SRCAP, LOC105375924, KIFAP3, LINC01089, PPIF, ELP3, ENSG00000249069, KCTD14, DYNC1I2, LBR, SLC9A1, ENSG00000203761, RAD1, ADAT1, AC091820.2, NOL7, LRCH1, ENSG00000234789, TMEM232, DNAJC9-AS1,
TBC1D4, RPS17P6, FN1, PPME1, MED12L, MDM4, VPS52, FIBP, DAGLB, ELMOD3, CSKMT, MIR6853, ATAD3A, SSBP2, AP5S1, GPX1, PSMA1, H4C8, SNORD27, CEP95, CDKAL1, ENSG00000246250, VPS4B, EIF1AD, DBF4B,
ENSG00000263809, RPS27, GSPT1, RDH11, NUP62, NPRL3, PDCD6, ENSG00000273908, REX1BD, SNTG2, SPARC, RNU6ATAC, ADPRHL1, SCTR, C11orf98, USP15, SYT16, MIPEP, ENSG00000270856, FIRRM, POM121, GEMIN6, PPP1R37, RNU12, MIR4799,
JPT1, STK17A, ZNF428, SNORD5, KDSR, RNU4-91P, ENSG00000278893, KIAA0586, CYP4V2, AL513285.1, PRCP, ENSG00000271361, AL359979.1, LINC01495, ANXA11, CNPY4, CD68, BRF2, BMPER, WDR35, EYS, NR1H3, LINC00705, HM13-AS1, THOC5,
NAT10, NRCAM, GALK2, BRD4, ZNF34, XNDC1N, AL137802.2, RMRP, ANKRD40, CD101-AS1, EFNA5, SNU13, EFCAB5, KLHL22, ENSG00000258017, ENSG00000254732, EMG1-1, C8G, ENSG00000230021, RBMS3-AS2, UBXN1, ATG101, GBA1, F5, ATXN7L3B,
ZCCHC4, ENSG00000267764, USP2-AS1, RPS23, BSCL2, ZNF778, SNX1, INPPL1, RPL10AP4, EIF3F, SAV1, EARS2, UTP25, VARS2, ATP6V1D, DXO, BBS4, DRC9, NUDT17, PDIA5, AC009133.2, ENSG00000226133, MRPS23, CCAR2, TGIF1,
ENSG00000267140, SRPRA, GADD45B, HCG20, CCNC, NT5C, GTF2H4, SFTA2, AC096736.1, ENSG00000260874, TIA1, MYH9, RETSAT, HIGD2B, PCDHA13, ENSG00000261071, UQCRH, XRCC2, RNU6-899P, AC211476.2, SRSF5, PTP4A2, NFIC, SMARCD2, SRBD1,
THAP7-AS1, ANG, GORAB-AS1, TRIO, MIR924HG, ENSG00000233396, HIPK1-AS1, THYN1, CASTOR1, MYEOV, ENSG00000278217, ENSG00000249096, PPT2, AL157762.1, ENSG00000111850, ENSG00000230313, PLD1, CYTH1, AP001107.3, PIGC, CASP7, LINC02218, LAPTM4A, TMEM138, CPSF7,
C11orf91, IGF1, BAZ2A, ENSG00000253111, LINC02609, MICU1, SNORD25, DNAJC16, CPEB2, C8orf82, COX16, ATF5, ENSG00000255508, HCLS1, KIAA1586, WDR35-DT, SNRNP35, LINC01363, RAB11A, DROSHA, AC124067.2, DUSP6, TRAPPC12, ZBTB45, PRKRIP1,
RHOF, CTSA, AC135050.4, AC110597.1, RGS12, RPL10, RNY4, RUNX2, TIMM9, METTL18, ZC3H10, LTBP4, SNORD14, HNRNPF, SNORD26, BCAR3, KDM3B, ENSG00000260057, PLEKHA3, NCKAP5, SEC13, NEB, SCAI, ENSG00000262001, ZNF767P,
ABCA5, ZNF513, MAD1L1, NECAB3, CYB5B, HMOX2, MAPK1IP1L, PAXBP1, AC074286.1, CNIH2, SFT2D3, KCNIP1, STC1, ACTB, FBXO34-AS1, TAF1D, EVI2B, ENSG00000200304, LINC01907, MIR4645, DGAT1, PREP, EXOSC6, CRTAM, EXOSC4,
NR1H2, AC004870.4, ENSG00000254601, KMT2A, CTDNEP1, ENSG00000275674, CHD1, CDK11A, UNC50, LOC101060000, PFDN4, TOMM40, LAMA4, LINC02304, PRMT5, MRPL38, TSLIG3B, EPCIP-AS1, ENSG00000120709, ENSG00000278324, ZW10, SLC35D4, U2SURP-AS1, LINC01275, SNORA8,
VOPP1, PSMF1, ATP7A, ZNF575, ZNF350, MDN1, PTCD1, RPL7AP57, TRMO, TAF13, H1-10, MTIF3, VPS51, AC034102.3, NEMF, PAFAH1B1, ATF6, LY6K, ENSG00000246334, AC011731.1, C2CD3, ACP2, THAP1, TMEM258, MPP4,
ZNF549, ENSG00000279886, KDM4B, UNC80, GRPEL2, ENSG00000263934, BMPR1A, NCAM1, BBOX1-AS1, RPL27A, RNU6-1055P, LOC101928008, JMJD4, AC073896.4, B3GALT9, TAFA2, ENSG00000268379, RPL26, SEMA3A, TPM1, VAMP1, XRRA1, COMMD9, EMG1, AC133550.3,
RNU7-88P, SAMD4A, SCRIB, TFG, SLC25A51, EPC1, TIMM10, COA5, EPB41L5, ENSG00000248161, ENSG00000240875, NUDT4, ROCK1, KIAA1217, VPS41, AC084876.1, BRCA2, KIAA0319, AC137630.3, RNF121, PTPA, AC019193.2, ENSG00000255471, ZNF687, TMEM183AP4,
ATG16L1, KCNIP2-AS1, ATXN7L1, ULK3, PPP6R1, XXYLT1, RNASE4, DNAJB14, PPP1R21, ENSG00000256206, FBXW9, ZNF837, COA1, ACAD8, NEU4, FOXRED1, RNU6ATAC32P, REXO4, SNX19, TRAJ35, C12orf57, ZNF76, CYP4F22, COL20A1, SYNGR2,
MT-TW, AC009309.1, AP002812.5, ENSG00000218180, FPR3, RBM39, SPRYD4, COX7A2L, SMG8, SPCS2, ENSG00000260233, MAP2, BX284668.6, CLPB, DNM1L, C19orf53, PPIA, CDK5RAP2, CNN3, H4C3, PPP1R1C, GUSBP1, AOX1, ATP1B3, CCDC97,
AL031665.2, CYYR1, BDH2, INTS4, CDK5RAP1, METTL15, B2M, ACBD4, GFM1, RRAS, HTD2, FBXO34, TLN2, CRK, TAP2, ZBTB35, AL360089.1, RNU4-9P, TRAJ3, TXNRD2, KANSL3, NACA, EXOSC3, ENSG00000274322, AL449266.1,
BYSL, UTS2, IRF9, ATXN2L, ENSG00000224032, SNORA16A, ENSG00000271040, SBDSP1, ENSG00000245904, SCNN1G, RCN3, PAFAH2, NCOA7, CTNND1, SLC60A1, FOCAD, SMAD6, H2AC21, TOP3B, SREBF2, ENSG00000274430, ENSG00000255790, NDUFV2, SIRT6, DRG2,
PROSER2-AS1, LOC124902752, F11-AS1, PRRG2, LINC01322, UBA52, XKR5, AC145285.3, SH2B1, MED18, SCGB2A1, METTL1, LIMA1, LINC02909, ISY1-RAB43, ARRDC3, AP000472.1, GABARAP, RBM14-RBM4, ALKBH3, LINC01569, RNU7-27P, ESYT1, AC015813.1, RBM5-AS1,
RPL10A, AC087623.3, TIMM44, ITSN1, LOC105376588, NAIF1, UNK, CNOT11, HNRNPA1, LRP3, SF3A3, LINC00426, ENSG00000224157, ENSG00000254699, IPCEF1, TTC21B, SNORA13, EIF3H, NOC3L, CDC25C, ARIH1, REXO1, HNRNPA2B1, TMEM259, HIKESHI,
CASP9, LMLN, PRRT1, LINC03017, ENSG00000280607, AC084346.1, SMARCC2, ENSG00000255432, AURKAIP1, ENSG00000277119, PHB2, ZCWPW1, MAGEF1, AL451085.1, RPS7, NWD1, MED6, UTRN, SEC62, POMP, DIXDC1, NCK1, AP2M1, RBM14, KIFC3,
PRDM10, ENSG00000227775, RASAL2, PLEKHG7, TMEM170A, RBM11, SCAF1, XBP1, RNU6-2, THBS3-AS1, BDNF, BKGD, ZNF212, FERMT3, NOB1, MIRLET7A1HG, ENSG00000254010, SCFD1, PCBP1-AS1, TMEM222, TMEM242, RPL24, EIF4E2, TTLL3, SCG2,
SOX6, FDX1, SETD5, SDHAF2, PRPF4, CPSF4, DHPS, AC091271.1, ALOXE3, GPATCH2L, FBXO31, LRATD2, CHAMP1, HMCN1, CDC40, COL6A5, GTF3C3, UBA1, MIR5087, JPX, PXMP2, CECR3, PPIP5K2, AC010327.5, MRPL3,
RUBCNL, WRAP53, AKAP13, Z99774.1, HSPE1-MOB4, SYMPK, RPS24, SRSF7, UBQLN1, RINT1, COA6, TBPL1, ZKSCAN4, NOL9, RAD23A, TMEM144, ARMC1, GSTA4, IRF2, WHR1, ENSG00000270969, PCLAF, ZNHIT2, INO80C, ZNF770,
LOXHD1, AL137141.1, ZEB2, RLIM, RCC1, MIR4503, ALKBH5, PAF1, MIR4512, PPP6R3, ERVK3-1, CTSC, ANKRD13C-DT, SLC3A2, MIR5188, MIR759, AP1M1, TANC2, ZNF318, ANKRD24, TPRG1, TM9SF3, CDC42SE2, SNORD15A, BTG1,
NEK3, LRRC14, PNPLA8, ENSG00000280959, ALKBH2, TIGD1, CWC27, RBM4, KRTAP5-14P, GGACT, AAAS, IMPDH2, SLAMF1, TAF6, RPS18, YAP1, ENSG00000214161, CUL5, RGS20, ASNS, DPP9, ARHGAP26, LOC107985579, RBM25, BMF,
XRN1, AC005632.3, ENSG00000256591, TOB2, MITD1, RNF168, POLI, CRYZL1, PTGS2, ZNF423, SLC39A8, LRP8, MT-TV, ENSG00000277496, DDX19A-DT, GADL1, WASF1, SHTN1, POFUT3, CHD7, TXN2, WDR70, MTCO3P12, F11, SELENOOLP,
EFCAB6-DT, AC087388.1, PAK1, TTF2, IL34, COPS2, AC099554.1, H4C13, COPS7A, SNHG5, LINC02098, BANP, HSPD1, AC145207.2, LINC01775, FAM43A, QSER1, H2BC8, RPS20P29, RRP15, SFSWAP, AKT1S1, PPIG, SLC33A1, ARHGAP21,
NLRC5, ENSG00000279977, ENSG00000233529, RPS4X, ENSG00000257125, TRNAU1AP, GSAP, EPHA4, ELP5, AC090630.1, MAPK8IP3, DNAJB4, SLC25A25, PDE8A, ENSG00000237163, MED20, SLC7A11, NEURL2, LINC02846, ENSG00000260265, ATG16L2, YTHDF2, ENSG00000256632, MT-RNR2, KLHL20,
FCGRT, METTL13, FADS2, GNG12-AS1, ZAR1L, ETV6, NOSIP, NME1, AC109471.1, FEZ2, MED29, ENSG00000227813, ROBO3, NELL2, MCL1, SSBP1, TSG101, ENSG00000258325, TEDC2, AMOTL1, HNRNPR, ERRFI1, METTL26, COL21A1, OTOGL,
UBFD1, TNFAIP6, RAB2A, POLQ, POLE3, TMPO-AS1, RNA5SP436, TLN1, ZNF43, PRKAG1, NGRN, ENSG00000253702, PPIB, RBM28, ENSG00000223734, MAP1LC3B, ERCC1, RUVBL1, POLR2M, HHAT, MTG2, ENSG00000237352, RGL2, ENSG00000248121, PIK3CG,
MSANTD2, IL4I1, ENSG00000166272, ENSG00000213430, ABHD16A, PTCH1, NFX1, MRPL19, TMEM39A, NDUFS7, GPSM3, VPS28, CCDC107, NRDC, ENSG00000256950, ENSG00000199730, ENSG00000276991, CCDC9, AL360268.1, SPATA24, RPP14, VIT, TYW2, CD82, TRAPPC3L,
SEH1L, LINC02104, AL139327.2, YAP1-DT, LSG1, RBMS3-AS3, AGAP2-AS1, ENSG00000237953, MINCR, PDE7B-AS1, RBMS3, ARHGEF1, CCNY, MFSD6, LOC124900246, AP001432.1, BRIX1, PNPT1, ENSG00000141858, EIF2AK2, SNORA57, SNHG12, TBC1D17, AC017053.1, FZR1,
TRPM1, AC103794.1, LINC01681, MCOLN1, Z93241.1, FBXO4, NUAK1, CASC11, HABP2, GS1-24F4.2, GLI1, SRF, POLG, IL16, TZMP1, GRAMD2A, ELMO1, DDIAS, WDR74, AC110285.5, TOMM6, TCTN3, ENSG00000259171, RPS26, DNAJC12,
LINC02739, DENND5A, ZNRD2, ENSG00000223741, IGFL4, CEP120, ENSG00000251464, MRPL34, ZFAT, ZBED11, TAS1R1, PIH1D2, LINC00690, MRPL30, DDX5, POFUT4, CLTC, PVT1, ARID1A, CRBN, SCAT8, TPH2, IMMT, ENSG00000163156, NUFIP2,
SNHG1, NME1-NME2, CDC42EP5, C22orf46P, TUT1, IRF2-DT, ENSG00000278952, AMBN, PSMD9, KIF18A, ENSG00000228134, APRT, ABI2, ADRA1D, ENSG00000259059, MEIS1, NKAPD1, LDLRAD4, ISY1, AC008686.1, STAT1, RNU7-90P, ENSG00000260669, NMRAL1, RNU6-1,
AC067930.1, CCDC80, LUZP1, TRD-AS1, FAM133B, DLGAP4, HUS1, SCDAL, ENSG00000250629, H4C6, ADD3, LINC01132, THAP7, U2SURP, ANKRD28, OGA, Metazoa_SRP, GLUL, MAP3K7, PEX2, PTPRG, TFAP2A, MIR5695, RNVU1-4, ENSG00000255182,
CACYBP, CCDC102B, SNHG17, CLCC1, DYNC2I2, EVA1A, GEMIN8, ADPRS, PABPN1, SEZ6, USP22, STEAP1, FUS, CREB3, CARS1, STRIP1, FKBP1A, POLG2, FBXO11, FRS3, VPS50, HIPK1, CENPU, LINC01960, KDM1A,
RPL22, MDP1, C2orf42, TK1, DIAPH1, ATP5PO, ENSG00000259354, RHOH, SMG7-AS1, DIAPH1-AS1, MRPS18B, PRR7, AC079910.1, CYREN, SYCE2, ENSG00000250264, ENSG00000205464, CDK11B, TINF2, PLEKHG2, CLIP1, AFMID, LOC643307, ENSG00000225496, POLG-DT,
TUBB, RPL21P126, GPR137, LYSMD1, ALDH1A2, AC090409.1, GRAMD4P8, SEL1L3, AL513324.1, PDE4A, AC008738.1, ATF6-DT, FBXW5, LINC02309, CHD2, UBC, CAND1, CLASP1, SNAPC5, SNAP47, TBL1X, AL353651.1, TMC1, VWA5A, ZC3H3,
KDELR2, AC068792.1, BANF1, ENSG00000228807, EEF1A1P25, RPL21P40, MYOM2, NDUFC1, MAP4K3-DT, ENSG00000279689, ZNF778-DT, ASXL1, TARS2, DDB2, POLE, EIF2S1, RBBP5, LINC01686, NFKB2, JAKMIP2-AS1, AC078922.1, ARL14EP
